Organism: Homo sapiens
Source: GenCC gene-disease validity submissions

Genes (1):
- PPIL1 (peptidylprolyl isomerase like 1): moderate (autosomal recessive, Ambry Genetics); strong (autosomal recessive, Labcorp Genetics (formerly Invitae)) PMID:33220177; moderate (autosomal recessive, Broad Center for Mendelian Genomics) PMID:8978786 PMID:30518120; strong (autosomal recessive, PanelApp Australia) PMID:33220177; 1 more

Disease: pontocerebellar hypoplasia, type 14
Identifier: MONDO:0030258
